Ferroptosis suppressors, FerrDb: gene and evidence
Organism: Homo sapiens
Each line gives the evidence, then the gene.

Overexpression of HMGCS1 significantly attenuated the regulatory effect on ferroptosis in NPC cells by P4HA1 knockdown [HMGCS1 inhibits Ferroptosis; deduced; PMID 36702290] -> HMGCS1
LncRNA SNHG1 upregulates FANCD2 and G6PD to suppress ferroptosis by sponging miR-199a-5p/3p in hepatocellular carcinoma [SNHG1 inhibits miR-199a, miR-199a inhibits FANCD2, FANCD2 inhibits Ferroptosis, miR-199a inhibits G6PD, G6PD inhibits Ferroptosis; validated; PMID 37599085] -> SNHG1
PKM2 suppressed radiation-induced ferroptosis in HT-22 neuronal cells [PKM2 promotes NRF2, NRF2 promotes GPX4, GPX4 inhibits Ferroptosis; validated; PMID 37100272] -> PKM
DLEU1 Knockdown Exacerbated Erastin-Induced Ferroptosis in LN229 and U251MG Cells [DLEU1 inhibits Ferroptosis; validated; PMID 36878845] -> DLEU1
Knockdown of circPDE3B induced ferroptosis, apoptosis, and cell arrest of ESCC cells [circPDE3B inhibits MIR516B, MIR516B inhibits SLC7A11, SLC7A11 inhibits Ferroptosis; validated; PMID 38092323] -> circPDE3B
Consistently, knockdown of SmgGDS in HL-1 cardiomyocytes exacerbated ferroptosis in a ferritinophagy-dependent manner and abrogated the protective role of E2 against ferritinophagy [RAP1GDS1 inhibits Ferroptosis; validated; PMID 38007983] -> RAP1GDS1
Knockdown of the SELENOK gene induces ferroptosis in cervical cancer cells [SELENOK promotes GPX4, GPX4 inhibits Ferroptosis; validated; PMID 36921994] -> SELENOK
BHLHE40 Inhibits Ferroptosis in Pancreatic Cancer Cells via Upregulating SREBF1 [BHLHE40 promotes SREBF1, SREBF1 inhibits Ferroptosis; validated; PMID 38064101] -> BHLHE40
Furthermore, FEN1 could bound to promoter region of ACSL4 and then inhibit ferroptosis in OSCC cells [FEN1 inhibits ACSL4, ACSL4 promotes Ferroptosis; validated; PMID 37993428] -> FEN1
EGF protected hippocampal neurons against ferroptosis by activating the Nrf2/HO-1 signaling pathway [EGF promotes (Nrf2/HO-1), (Nrf2/HO-1) inhibits Ferroptosis; validated; PMID 37036428] -> EGF
Gss knockout in germ cells causes testis ferroptosis in older mice [GSS promotes GPX4, GPX4 inhibits Ferroptosis; validated; PMID 38114454] -> GSS
miR-552-5p reduces sensitivity to ferroptosis by targeting the 3' UTR of ACSL4 in HCC [miR-552-5p inhibits ACSL4, ACSL4 promotes Ferroptosis; validated; PMID 37126948] -> MIR552
Collectively, the findings indicate that CDK1 confers oxaliplatin resistance to cells by suppressing ferroptosis [CDK1 inhibits ACSL4, ACSL4 promotes Ferroptosis; validated; PMID 37428466] -> CDK1
YAP Facilitates NEDD4L-Mediated Ubiquitination and Degradation of ACSL4 to Alleviate Ferroptosis in Myocardial Ischemia-Reperfusion Injury [YY1AP1 promotes NEDD4L , NEDD4L inhibits ACSL4, ACSL4 promotes Ferroptosis; validated; PMID 37541340] YAP promotes the healing of ischemic wounds by reducing ferroptosis in skin fibroblasts through inhibition of ferritinophagy [YY1AP1 inhibits NCOA4, NCOA4 promotes Ferroptosis; validated; PMID 38298641] -> YY1AP1
CircBCAR3 targeted at miR-27a-3p and was consequently associated with SLC7A11 expression positively, inhibiting ferroptosis and peroxidative damage in JVM-2 cells [CircBCAR3 inhibits miR-27a-3p, miR-27a-3p inhibits SLC7A11, SLC7A11 inhibits Ferroptosis; validated; PMID 38063095] -> CircBCAR3
ALDH2 activation attenuates oxygen-glucose deprivation/reoxygenation-induced cell apoptosis, pyroptosis, ferroptosis and autophagy [ALDH2 inhibits Ferroptosis; validated; PMID 37103763] ALDH2 hampers NLRP3 inflammasome and ferroptosis in ethanol-induced GU [ALDH2 inhibits Ferroptosis; validated; PMID 37209766] MI/R-Induced 4-HNE Accumulation and Ferroptosis are Alleviated by ALDH2 Activation [ALDH2 inhibits Ferroptosis; validated; PMID 37552043] ALDH2 inhibits ferroptosis by degradation of toxic aldehydes and production of NADH [ALDH2 promotes GPX4, GPX4 inhibits Ferroptosis; validated; PMID 39216560] ALDH2 alleviates inflammation and facilitates osteogenic differentiation of periodontal ligament stem cells in periodontitis by blocking ferroptosis via activating Nrf2 [ALDH2 promotes Nrf2, Nrf2 inhibits Ferroptosis; validated; PMID 39370484] -> ALDH2
SGK2 promotes prostate cancer metastasis by inhibiting ferroptosis via upregulating GPX4 [SGK2 promotes GPX4, GPX4 inhibits Ferroptosis; validated; PMID 36720852] -> SGK2
PRMT1 inhibition promotes ferroptosis sensitivity via ACSL1 upregulation in acute myeloid leukemia [PRMT1 inhibits ACSL1, ACSL1 promotes Ferroptosis; validated; PMID 37144835] PRMT1 promotes radiotherapy resistance in glioma stem cells by inhibiting ferroptosis [PRMT1 inhibits Ferroptosis; validated; PMID 39254902] -> PRMT1
Upregulation of LINC01133 could induce resistance to ferroptosis in PAAD [LINC01133 promotes FSP1, FSP1 inhibits Ferroptosis; validated; PMID 38007473] -> LINC01133
GINS4 suppresses ferroptosis by antagonizing p53 acetylation with Snail [GINS4 promotes Snail, Snail inhibits p53, p53 promotes Ferroptosis; validated; PMID 37018198] -> GINS4
MOR alleviated ferroptosis in HIRI via the HIF-1α/KCNQ1OT1 axis [OPRM1 inhibits HIF-1α, HIF-1α promotes KCNQ1OT1, KCNQ1OT1 inhibits GPX4, GPX4 inhibits Ferroptosis, KCNQ1OT1 promotes ACSL4, ACSL4 promotes Ferroptosis; validated; PMID 36717099] -> OPRM1
Knockdown of ANXA10 induces ferroptosis by inhibiting autophagy-mediated TFRC degradation in colorectal cancer [ANXA10 inhibits TFRC, TFRC promotes Ferroptosis; validated; PMID 37666806] -> ANXA10
Moreover, we demonstrated that TET2 silencing intensified ferroptosis, while TET2 overexpression inhibited ferroptosis in airway epithelial cell treated with CSE [TET2 promotes GPX4, GPX4 inhibits Ferroptosis; validated; PMID 37812881] -> TET2
Moreover, FUNDC1 deletion ameliorated CCl4-induced ferroptosis in vivo and in vitro [FUNDC1 promotes GPX4, GPX4 inhibits Ferroptosis; validated; PMID 36828120] FUNDC1 reduced ferroptosis of epithelial cells in model of asthma through the inhibition of mitochondrial damage [FUNDC1 inhibits Ferroptosis; validated; PMID 39323222] -> FUNDC1
In conclusion, EPC-exosomal miR-26a-5p improved airway remodeling in COPD by inhibiting ferroptosis of BECs via the PTGS2/PGE2 pathway [MiR-26a-5p inhibits (PTGS2/PGE2), (PTGS2/PGE2) promotes Ferroptosis; validated; PMID 37059741] -> miR-26a-5p
